# ZNF689 (zinc finger protein 689)

Organism: Homo sapiens
Source: ChEA3 tissue library, cervix
Content: genes co-expressed with the factor in samples of this tissue

Co-expressed genes (300):
DDX28, TMEM11, GPANK1, RP5-1028K7.3, ZNF668, HMBS, RPUSD2, LIPT2, SPATA25, RBM15B, SPEF1, CCDC71, ZNF263, NOP16, RNF167, MRM3, SMG8, PEX10, SPATA2, TUT1, PEX12, ZNHIT2, RP11-434D2.9, PCP2, HASPIN,
TIMM22, ELP5, SENP3, GPATCH3, CYREN, TBL2, FHL3, LLNLR-271C9.1, TSSK6, RHOQP1, ARPC5L, PEX39, INTS5, DBIL5P, BRF2, UFSP1, ZBTB9, DCPS, MARVELD1, NKIRAS2, SLC35A4, TEX22, PSMG3, NTMT1, ARMC7,
NAXE, IMPDH1P6, C8orf58, TOB2P1, RAB41, POLD2, FIZ1, TOE1, RACK1, ATP6V0A4, R3HCC1, COA4, FEN1, SMYD5, VPS25, PRDX2, MSL3B, ZNF408, TMEM203, STK16, LAMTOR1, HSD17B8, CREB3L4, MEPCE, RP11-548K12.6,
TMPOP2, ABCF2, TMEM238, RTL6, CDCA5, AAAS, CEBPE, MRPS18A, EIF4EBP1, GCC1, ZCCHC3, GEMIN4, NDUFV1, SMARCD1, MYC, TCTA, ERAL1, TMEM222, PYCR2, CFAP57, ZNF319, S100A1, NLE1, KCTD5, CRIPTOP7,
DOC2GP, CCAR2, TUBA4A, EXOSC5, MED26, FAM86MP, MRPL10, TCEA2, ZNF416, DNAJC30, PYGO2, LNP1, DDX49, RELA, PRDX5, B3GALT6, RIC8A, CCDC86, POLR2C, C10orf90, GPATCH4, HAUS7, BRPF1, SSR4P1, MRPS12,
AAR2, TPI1P2, LRRC73, BYSL, TLCD1, BBLN, POLR2E, ZNF581, LINC03040, RNASEH2A, TIGD6, CDK9, RP11-864I4.1, KRT8P12, CPA2, NANOS3, COMMD5, PTGDR2, MARCHF10, WDR88, TMOD4, AF131216.1, UBE2S, NEURL2, MCTS2,
H2BC20P, ZNF79, TNFAIP1, TREX1, WRAP53, PRCC, RP11-505K9.3, SF3B4, RP11-697E2.6, AVPI1, CT83, NFKBIL1, RASIP1, UBE2J2, RPL29, WDR38, ADAM24P, RNF40, RPP25, TMEM223, UBE2I, AP001187.11, SAMD10, IFITM9P, ECSIT,
MRPL2, RPL28, ECE2, MAGEA2B, THAP11, MCM2, MRPS7, FARSA, HEXIM2, ZAR1L, C11orf24, SLX9, CTB-52I2.4, TMEM95, IMPDH2, MRTO4, HNRNPA0, ZNF48, RP11-474G23.1, NENFP1, SNAP47, CTD-2320J21.1, TUSC2, MRPL37, AL358852.1,
GDF9, SURF2, C8orf33, TAF10, H2BC16P, ROM1, PPP4C, H4C15, RPS5, RAD23A, PIH1D1, SOWAHC, ARMC6, ADRM1, ELOF1, C9orf43, REXO4, NOC4L, ADGRF3, THAP4, WDR46, RP11-305E17.4, AC012314.19, HCFC1R1, DDX41,
BLOC1S4, EMD, TARBP2, NELFE, MCRS1, ZKSCAN4, HCCS, OR8B9P, COL2A1, TLCD3A, KBTBD4, MAD2L2, POP4, SLC25A11, GINS2, TMEM177, PA2G4, NUDT8, SSR4, NDUFS8, ELP6, H1-12P, NOB1, DOK4, YTHDF1,
RPL27A, ZNF768, SGTA, CH17-53B9.4, PIERCE1, EDC3, RPS3, SCAND1, UBE2M, MAGEA6, RHBDD2, PAGR1, AHCY, SNAPIN, GPR61, BCS1L, C1orf35, TIMM17B, MTX1, MISP, TRAP1, KTI12, SPINDOC, MDH2, CCT7,
MIEF1, TUFM, AC073063.10, CDK16, FNDC8, PIGT, DIS3L2P1, KAT5, RP11-480D4.4, PPP1R1B, DPM2, BCL7B, ZMYND19, HOXC10, EIF3G, DOHH, AKT1S1, TMT1AP1, PRELID1, TULP1, CIZ1, LL0XNC01-39B3.1, SEBOX, STX10, GINS3
